Organism: Homo sapiens
Source: Enrichr library Jensen COMPARTMENTS
Set type: proteins located in a subcellular compartment
Resource: http://compartments.jensenlab.org/

Genes (15):
PCSK5, LDLR, COG2, FCGRT, FURIN, PCSK6, SREBF2, KRT6B, GDF11, MBTPS1, PCSK7, PCSK9, HSP90B1, EGF, ATG5

Set: PCSK9-LDLR complex
